Kinase: EphB3 (EPH receptor B3)
Organism: Homo sapiens
Source: KEA3, NetworKIN library
Content: substrates predicted by NetworKIN

Predicted substrates (45):
ACTB, ANGPT1, AXIN2, BCL9L, BCR, CDC42, CDH1, CRK, CRKL, CST1, CTNNB1, DNM1, DOK1, DOK2, EFNB1, EFNB2, EPHA1, EPHA2, EPHA3, EPHA4, EPHA5, EPHA7, EPHA8, EPHB1, EPHB3,
EPHB4, EPHB6, FYN, GLCE, GRB2, JUP, KDR, KHDRBS1, LYN, NECTIN2, NETO2, PDGFRB, PIK3R1, PLXNC1, RASA1, SORBS1, SRC, TIAM1, UFD1, WASL
